# touch resistant

Organism: Caenorhabditis elegans
Source: WormBase phenotype annotations

Variations in characteristic response with respect to perception or transmission of a touch stimulus compared to responses in control animals.

Genes whose perturbation gives this phenotype (22):
- mec-17 (Alpha-tubulin N-acetyltransferase 1;N-acetyltransferase domain-containing protein): (allele) WB:WBVar00266627
- des-4: (allele) WB:WBVar01473708
- mec-1 (BPTI/Kunitz inhibitor domain-containing protein;CRE-MEC-1 protein;Papilin): (allele) WBPaper00000214; (allele) WBPaper00000502
- mec-18 (AMP-binding domain-containing protein): (allele) WB:WBVar00266587
- mec-5 (uncharacterized protein): (allele) WBPaper00000502; (allele) WBPaper00002482; (allele) WBPaper00066949
- R08B4.7 (ncRNA): (allele) WBPaper00038207
- mec-4 (Degenerin mec-4): (allele) WBPaper00000502; (allele) WBPaper00002482; (allele) WB:WBVar00266515; 1 more
- mec-15 (F-box/WD repeat-containing protein mec-15): (allele) WBPaper00002482; (allele) WB:WBVar00266580
- mec-14 (NADP-dependent oxidoreductase domain-containing protein): (allele) WB:WBVar00266518
- mec-6 (Mechanosensory abnormality protein 6): (allele) WBPaper00000502; (allele) WBPaper00002482
- unc-86 (Transcription factor unc-86): (allele) WBPaper00000502
- dop-1 (Dopamine receptor 1): (RNAi) WBPaper00006132
- mec-9 (Kunitz/Bovine pancreatic trypsin inhibitor domain protein): (allele) WBPaper00000502; (allele) WB:WBVar00266499
- unc-31 (Calcium-dependent secretion activator): (allele) WB:WBVar00143006
- mec-3 (Mechanosensory protein 3): (allele) WBPaper00000502; (allele) WBPaper00001052
- mec-2 (Band 7 domain-containing protein;Mechanosensory protein 2): (allele) WBPaper00000214; (allele) WBPaper00000502; (allele) WB:WBVar00266491
- alr-1 (Homeobox ARX homolog alr-1): (allele) WBPaper00038207
- mec-8 (RRM domain-containing protein): (allele) WBPaper00000502
- mec-10 (Degenerin mec-10): (allele) WBPaper00000502; (allele) WBPaper00040149; (RNAi) WBPaper00040149
- mec-12 (Detyrosinated tubulin alpha-3 chain): (allele) WBPaper00000502; (allele) WBPaper00002482
- mec-7 (Tubulin beta-1 chain): (allele) WBPaper00000502; (allele) WBPaper00035070; (allele) WB:WBVar00089513
- che-3 (Cytoplasmic dynein 2 heavy chain 1): (allele) WBPaper00000214

Further genes annotated to more specific terms (48):
tbb-4, eat-6, kel-3, deg-1, fzo-1, itr-1, stg-2, F46A8.5, mps-1, atat-2, kvs-1, rpm-1, R186.13, lin-32, egl-30, tab-1, frpr-19, mboa-6, elp-1, polg-1, eat-3, osm-9, lin-45, nlg-1, let-60,
tba-9, mpk-1, glr-1, shw-3, lrp-2, egl-47, deg-3, cdk-5, sol-1, eat-4, tpa-1, osm-3, F53A3.7, delm-1, flp-14, glr-2, egl-5, catp-1, arf-5, tba-6, let-23, dig-1, ddo-3

Identifier: WBPhenotype:0000456
Parent terms: is a mechanosensation variant
Child terms with annotated genes: touch resistant tail (11); harsh body touch resistant (9); light body touch resistant (10); touch resistant anterior body (5); nose touch defective (35)
